Organism: Mus musculus
Source: MSigDB 2026.2.Mm, Mammalian Phenotype Ontology

Members (88):
Abhd15, Acox1, Adk, Agpat2, Ahr, Aldob, Arf6, Arg1, Arhgap31, Asah1, Atf4, Bag3, Bicc1, Bloc1s2, Bpnt1, Bub1, Cbfb, Cbs, Ccbe1, Col27a1, Cox5b, Cyp19a1, Decr1, Dennd1a, Dhfr,
Epo, Epor, Fah, Fen1, Fli1, Foxp3, Fubp1, Gata1, Gimap5, Gjb3, Gpr45, Hmgcs2, Idua, Katnb1, Kbtbd2, Kitl, Klf1, Klf2, Kras, Lactb2, Lep, Lig1, Lpin1, Mapk14, Med16,
Mthfd2, Myo18a, Nadk2, Neil1, Nf1, Nfe2l1, Nodal, Npc1, Nprl2, Nr1h3, Nras, Parp2, Pck1, Pip4k2c, Pkmyt1, Plaat3, Raf1, Relb, Rexo1, Runx1, Sec61a1, Senp1, Sin3b, Sirt7, Slc19a1,
Slc20a1, Slc22a5, St14, Stat5b, Sufu, Tcea1, Tgfbr3, Tmem14c, Ttc7, Tysnd1, Vps26c, Zfp36l2, Zfpm1

Set: MP_PALE_LIVER
liver lacking normal coloration, often refers to bloodless condition
Exact source: MP:0000603
